Organism: Homo sapiens
Source: ChEA3 tissue library, heart
Content: genes co-expressed with the factor in samples of this tissue

Co-expressed genes (299):
FZD3, DBF4, RP11-255H23.2, MTF2, MSH6, PARD6B, TMEM97, GMPS, PAQR8, CDCA7, SRSF12, PPAT, CLDN19, CCDC138, FANCI, SCML2, ZNF286A, SET, FANCD2, AGPAT4, NPM1, SERINC5, CCDC34, BCL11B, ZNF681,
SALL4, FLVCR1, NSUN7, CCNA2, HELLS, SMC3, KIF20B, MND1, GINS2, RPL15, DNA2, NETO2, FBXO5, HAUS1, ZIK1, KIF14, E2F5, CENPU, RPS6, TRIM59, HIC2, CHEK1, PLK4, MEX3A, CTSV,
ARHGAP11A, NDC1, SLC25A13, FAM169A, SPMIP5, ELOVL6, NCAPG, HUNK, CDCA4, GPR37, MSH2, ARHGAP42, DNMT3A, CENPH, DTL, PLPPR5, ZNF608, COL25A1, TENM3, SINHCAF, STRBP, NUF2, LGR4, BRIP1, NAALAD2,
CDC25C, CNTNAP2, MCM10, CKAP2L, CENPE, EZH2, CDK1, FANCF, DLGAP5, TMSB15A, NINL, ZNF850, CADM1, OTX2, POLD3, ITPRIPL1, SKP2, ITGB3BP, HNRNPA1, TDP1, TCERG1, GINS1, ADGRV1, MIS18BP1, CLCN5,
ZNF334, ACVR2B, DEPDC1B, STOX1, KIF24, XRCC5, HJURP, KDM1A, EIF3E, ZNF195, SRSF7, MACROH2A2, LAPTM4B, TOP2A, P3H2, ZNF730, JAKMIP2, RNF138, TMPO, DSC2, MSANTD3-TMEFF1, WNK3, TRIM36, CDC25A, NONO,
USP27X, CDC7, AGBL5, TTK, ADAT2, NET1, KDM6A, RASSF10, TTLL4, SUV39H2, ZWINT, DEK, TET1, PRR11, ZNF695, STMN1, RFC5, KIF15, HDAC2, LDAH, RAD51, RUBCNL, HNRNPR, GULP1, MASTL,
BORA, PRPF40A, LEF1, ARHGAP19, N4BP2, NUDT11, GSTCD, CDC6, ZNF92, BUB1B, RHNO1, HNRNPC, KIF4A, LMNB1, ZNF43, CPSF6, ZNF48, SPOCK3, RCN2, CTTNBP2, TSPYL3, RPL6, USP51, ZBBX, CTD-2561J22.2,
ZWILCH, TENM4, KIAA1958, MCM6, MBTD1, SUMO2, TSPAN6, TAC3, RBBP8, MIS18A, ZNF732, NUP50, TIPIN, HAS2, ZC4H2, MARVELD2, SNRPD1, SPAG5, RAD54B, PIMREG, NUP205, KIF18A, BUB1, DSG2, RPS15A,
RBM12, DSN1, CIP2A, GXYLT1, CENPK, MED28, WDHD1, TFAM, AUNIP, H1-3, MAP3K9, ZBED4, TIMELESS, EEF1G, KLHL23, CCNJ, H2BC9, WDR76, RALGPS2, CRACD, LIX1, CGNL1, HMGA2, KIF20A, NCAPH,
CCNB1, RUMY4, PALS2, CELF1, FADS1, TOPBP1, EIF3L, MEIS1, RAD51AP1, CECR2, RFX3, NUDT21, KDM2B, KCNH5, ASH2L, MAGOHB, ARL6IP6, HAUS6, GLCCI1, EXO1, CEP57, E2F2, CXADR, YEATS4, POLE,
CDCA8, RAB3C, EXOSC8, WDR86, RTKN2, ESPL1, HMMR, CPAP, NUDT10, PAICS, ZSCAN12, SMARCAD1, ASPM, SAMD11, ZGRF1, RP11-382A20.3, CDH3, SERBP1, MYO19, RFC3, XRN2, IGSF3, PURG, MCM2, PCDHA11,
GTSE1, NXPH2, ZMYND8, BRD7, C4orf46, TMEM135, SACK1D, RP5-862P8.2, ADAMTS20, GAD1, FAM89A, HDIP1, MID1, MSI1, ERC2, C2orf15, FGFR3, REST, LYPD6, NUP155, PHF6, DLG3, SFPQ, TRIM24

Transcription factor: SOX11 (SRY-box transcription factor 11)
